Organism: Mus musculus
Source: Gene Ontology annotations
Aspect: biological process
Evidence codes: IMP mutant phenotype

Genes annotated directly (1):
- Ccr2 (C-C motif chemokine receptor 2): involved in, IMP PMID:14662900

GO term: negative regulation of eosinophil degranulation
Any process that stops, prevents, or reduces the rate of eosinophil degranulation.
Identifier: GO:0043310
Synonyms: down regulation of eosinophil degranulation; down-regulation of eosinophil degranulation; downregulation of eosinophil degranulation; negative regulation of eosinophil granule exocytosis
Parent terms: is a negative regulation of myeloid leukocyte mediated immunity; is a negative regulation of leukocyte degranulation; is a regulation of eosinophil degranulation; is a negative regulation of immune response
Regulates: negatively regulates eosinophil degranulation
